negative regulation of signal transduction by p53 class mediator
Gallus gallus, Gene Ontology annotations

Any process that stops, prevents or reduces the frequency, rate or extent of signal transduction by p53 class mediator.

Identifier: GO:1901797
Synonyms: down regulation of signal transduction by p53 class mediator; down-regulation of signal transduction by p53 class mediator; downregulation of signal transduction by p53 class mediator
Parent terms: is a regulation of signal transduction by p53 class mediator; is a negative regulation of intracellular signal transduction
Regulates: negatively regulates signal transduction by p53 class mediator
Child terms with annotated genes: negative regulation of DNA damage response, signal transduction by p53 class mediator (8); negative regulation of intrinsic apoptotic signaling pathway by p53 class mediator (10)
Aspect: biological process
Evidence codes: IEA electronic annotation

Genes annotated directly: involved in, IEA (10):
- GLTSCR2 (glioma tumor suppressor candidate region gene 2)
- HAPSTR1 (HUWE1 associated protein modifying stress responses)
- MDM2 (MDM2 proto-oncogene)
- MLXIPL (MLX interacting protein like)
- MORN3 (MORN repeat containing 3)
- RAD54B (RAD54 homolog B (S. cerevisiae))
- RFFL (ring finger and FYVE like domain containing E3 ubiquitin protein ligase)
- RNF34 (ring finger protein 34)
- SIRT1 (sirtuin 1)
- TAF3 (TATA-box binding protein associated factor 3)

Further genes annotated to more specific terms (11):
- ATAD5 (ATPase family, AAA domain containing 5)
- CD74 (CD74 molecule)
- DYRK3 (dual specificity tyrosine phosphorylation regulated kinase 3)
- KDM1A (lysine demethylase 1A)
- MIF (macrophage migration inhibitory factor)
- PARK2 (parkin RBR E3 ubiquitin protein ligase)
- PPEF1 (protein phosphatase with EF-hand domain 1)
- PSMD10 (proteasome 26S subunit, non-ATPase 10)
- TRIAP1 (TP53 regulated inhibitor of apoptosis 1)
- TWIST1 (twist family bHLH transcription factor 1)
- ZNF385A (zinc finger protein 385A)
